Organism: Caenorhabditis elegans
Source: WormCat

Genes (10):
dpy-21 dpy-26 dpy-27 dpy-28 dpy-30 mix-1 sdc-1 sdc-2 sdc-3 xol-1

Category: Transcription: dosage compensation
